Lodderomyces parapsilosis: curated Gene Ontology annotations
Source: UniProt-GOA
Evidence codes: EXP inferred from experiment; IDA direct assay; ISS sequence or structural similarity; ND no data

cellular_component (cellular component, GO:0005575)
- cytb (Homing endonuclease LAGLIDADG domain-containing protein): is active in, ND
- GAL1 (Galactokinase): is active in, ND
- cox1 (Reverse transcriptase domain-containing protein): is active in, ND
- CapafMp06.1 (Reverse transcriptase domain-containing protein): is active in, ND
- ND4L (NADH-ubiquinone oxidoreductase chain 4L): is active in, ND
- ND5 (NADH-ubiquinone oxidoreductase chain 5): is active in, ND
- ATP8 (ATP synthase protein 8): is active in, ND
- ORF6 (Homing endonuclease LAGLIDADG domain-containing protein): is active in, ND
- cpr-c2 (NADPH-dependent conjugated polyketone reductase C2): is active in, ND
- nad2 (NADH-ubiquinone oxidoreductase chain 2): is active in, ND
- nad4 (NADH-ubiquinone oxidoreductase chain 4): is active in, ND
- ND6 (NADH-ubiquinone oxidoreductase chain 6): is active in, ND
- ORF5 (Homing endonuclease LAGLIDADG domain-containing protein): is active in, ND
- cpr-c1 (NADPH-dependent conjugated polyketone reductase C1): is active in, ND
- ORF1 (GIY-YIG domain-containing protein): is active in, ND
- ND3 (NADH-ubiquinone oxidoreductase chain 3): is active in, ND

mitochondrial inner membrane (cellular component, GO:0005743)
- COB (Cytochrome b): located in, ISS
- COX3 (Cytochrome c oxidase subunit 3): located in, ISS

mitochondrion (cellular component, GO:0005739)
- ATP6 (ATP synthase subunit a): located in, IDA PMID:1826652

2-dehydropantolactone reductase (A-specific) activity (molecular function, GO:0047011)
- cpr-c2: enables, IDA PMID:14593510; enables, IDA PMID:11826979
- cpr-c1: enables, IDA PMID:11826979; enables, IDA PMID:14593510

2-dehydropantolactone reductase activity (molecular function, GO:0036441)
- cpr-c2: enables, EXP PMID:2644973; enables, EXP PMID:11826979; enables, EXP PMID:23828603
- cpr-c1: enables, EXP PMID:11826979

alcohol dehydrogenase (NADP+) activity (molecular function, GO:0008106)
- cpr-c2: enables, IDA PMID:23828603

cytochrome-c oxidase activity (molecular function, GO:0004129)
- COX3: enables, ISS

galactokinase activity (molecular function, GO:0004335)
- GAL1: enables, ISS

molecular_function (molecular function, GO:0003674)
- nad1 (NADH-ubiquinone oxidoreductase chain 1): enables, ND
- nad2: enables, ND
- URA3 (Orotidine 5'-phosphate decarboxylase): enables, ND

biological_process (biological process, GO:0008150)
- cytb: involved in, ND
- cox1: involved in, ND
- CapafMp06.1: involved in, ND
- ORF6: involved in, ND
- nad1: involved in, ND
- nad2: involved in, ND
- ND6: involved in, ND
- ORF5: involved in, ND
- ORF1: involved in, ND
- ND3: involved in, ND

ketone metabolic process (biological process, GO:0042180)
- cpr-c2: involved in, IDA PMID:14593510
- cpr-c1: involved in, IDA PMID:14593510
